Organism: Rattus norvegicus
Source: Gene Ontology annotations
Aspect: biological process
Evidence codes: IBA biological aspect of ancestor; IDA direct assay; IEA electronic annotation; ISO sequence orthology; ISS sequence or structural similarity; TAS traceable author statement

Genes annotated directly (8):
- Secisbp2 (SECIS binding protein 2): acts upstream of or within, ISO | involved in, IDA PMID:10464275; IDA PMID:10637234; TAS PMID:11238886; IBA; 2 more
- Sepsecs: involved in, IEA; ISO
- Selenow (selenoprotein W): involved in, IEA
- Secisbp2l (SECIS binding protein 2-like): involved in, IEA
- Trnau1ap: involved in, ISS; IBA; ISO
- Eefsec (eukaryotic elongation factor, selenocysteine-tRNA-specific): acts upstream of or within, ISO | involved in, IBA; IEA; ISO
- Sars1 (seryl-tRNA synthetase 1): involved in, ISS; ISO
- Pstk (phosphoseryl-tRNA kinase): acts upstream of or within, ISO | involved in, ISO

GO term: selenocysteine incorporation
The incorporation of selenocysteine into a peptide; uses a special tRNA that recognizes the UGA codon as selenocysteine, rather than as a termination codon. Selenocysteine is synthesized from serine before its incorporation; it is not a posttranslational modification of peptidyl-cysteine.
Identifier: GO:0001514
Parent terms: is a translational readthrough
